Organism: Homo sapiens
Source: miEAA, GO Annotations indirect mature

microRNAs (192):
hsa-miR-124-5p, hsa-miR-1915-3p, hsa-miR-320c, hsa-miR-30a-3p, hsa-miR-6720-5p, hsa-miR-6832-3p, hsa-miR-206, hsa-miR-510-3p, hsa-miR-3176, hsa-miR-4632-5p, hsa-miR-4432, hsa-miR-424-5p, hsa-miR-6835-3p, hsa-miR-122b-5p, hsa-miR-5006-5p, hsa-miR-320d, hsa-miR-7113-3p, hsa-miR-96-5p, hsa-miR-6883-5p, hsa-miR-148b-3p, hsa-miR-4489, hsa-miR-4793-5p, hsa-miR-758-3p, hsa-miR-100-5p, hsa-miR-500a-5p,
hsa-miR-4287, hsa-miR-548p, hsa-miR-6512-3p, hsa-miR-545-3p, hsa-miR-6838-5p, hsa-miR-6837-5p, hsa-miR-6735-5p, hsa-miR-6779-3p, hsa-miR-5586-5p, hsa-miR-663a, hsa-miR-4689, hsa-miR-7843-5p, hsa-miR-4777-3p, hsa-miR-30c-1-3p, hsa-miR-1237-3p, hsa-miR-5011-5p, hsa-miR-497-5p, hsa-miR-567, hsa-miR-604, hsa-miR-4260, hsa-miR-8087, hsa-miR-3190-5p, hsa-miR-647, hsa-miR-3689a-3p, hsa-miR-1324,
hsa-miR-1277-5p, hsa-miR-3915, hsa-miR-6744-5p, hsa-miR-3913-5p, hsa-miR-4524a-5p, hsa-miR-501-5p, hsa-miR-6875-3p, hsa-miR-4453, hsa-miR-4685-5p, hsa-miR-30c-5p, hsa-miR-1227-5p, hsa-miR-195-5p, hsa-miR-1908-5p, hsa-miR-6762-3p, hsa-miR-26b-5p, hsa-miR-4538, hsa-miR-1255b-5p, hsa-miR-499a-5p, hsa-miR-9-3p, hsa-miR-6736-3p, hsa-miR-6780a-5p, hsa-miR-2113, hsa-miR-129-1-3p, hsa-miR-503-5p, hsa-miR-494-3p,
hsa-miR-30c-2-3p, hsa-miR-3064-5p, hsa-miR-4284, hsa-miR-4726-3p, hsa-miR-6513-5p, hsa-miR-4728-5p, hsa-miR-4660, hsa-miR-6788-5p, hsa-miR-4514, hsa-miR-1972, hsa-miR-96-3p, hsa-miR-4713-5p, hsa-miR-24-3p, hsa-miR-7106-5p, hsa-miR-15b-5p, hsa-miR-16-5p, hsa-miR-15a-3p, hsa-miR-450a-1-3p, hsa-miR-4436b-3p, hsa-miR-1224-5p, hsa-miR-186-5p, hsa-miR-6501-3p, hsa-miR-3689c, hsa-miR-7977, hsa-miR-320b,
hsa-miR-6813-5p, hsa-miR-3613-3p, hsa-miR-605-5p, hsa-miR-6776-3p, hsa-miR-766-3p, hsa-miR-6799-5p, hsa-miR-613, hsa-miR-5010-3p, hsa-miR-6879-5p, hsa-miR-6085, hsa-let-7f-5p, hsa-miR-203b-3p, hsa-miR-367-5p, hsa-miR-1248, hsa-miR-548as-3p, hsa-miR-4763-3p, hsa-miR-564, hsa-miR-1909-3p, hsa-miR-629-3p, hsa-miR-4789-3p, hsa-miR-5580-3p, hsa-miR-30b-3p, hsa-miR-190a-3p, hsa-miR-1910-5p, hsa-miR-297,
hsa-miR-3689b-3p, hsa-miR-8073, hsa-miR-30e-3p, hsa-miR-6868-3p, hsa-miR-665, hsa-miR-1-3p, hsa-miR-652-5p, hsa-miR-6858-5p, hsa-miR-6867-3p, hsa-miR-19a-3p, hsa-miR-129-2-3p, hsa-miR-486-3p, hsa-miR-15a-5p, hsa-miR-320a-3p, hsa-miR-204-5p, hsa-miR-142-3p, hsa-miR-493-5p, hsa-miR-30d-3p, hsa-miR-6504-5p, hsa-miR-6779-5p, hsa-miR-4469, hsa-miR-4255, hsa-miR-887-5p, hsa-let-7b-5p, hsa-miR-4524b-5p,
hsa-miR-4659b-3p, hsa-miR-6764-5p, hsa-miR-497-3p, hsa-miR-455-3p, hsa-miR-4659a-3p, hsa-miR-1267, hsa-miR-3924, hsa-miR-221-5p, hsa-miR-1207-5p, hsa-miR-19b-3p, hsa-miR-200c-3p, hsa-miR-1273h-5p, hsa-miR-4650-5p, hsa-miR-6722-3p, hsa-miR-4687-5p, hsa-miR-31-5p, hsa-miR-6787-5p, hsa-miR-6849-3p, hsa-miR-149-3p, hsa-miR-6721-5p, hsa-miR-505-3p, hsa-miR-4685-3p, hsa-miR-3122, hsa-miR-98-5p, hsa-miR-4641,
hsa-miR-3928-3p, hsa-miR-4429, hsa-miR-6867-5p, hsa-miR-6785-5p, hsa-miR-646, hsa-miR-3922-3p, hsa-miR-4743-5p, hsa-miR-100-3p, hsa-miR-383-3p, hsa-miR-335-5p, hsa-miR-124-3p, hsa-miR-1255a, hsa-miR-511-3p, hsa-miR-211-5p, hsa-miR-3177-5p, hsa-miR-10a-5p, hsa-miR-6840-3p

microRNA set: L-glutamate transmembrane transporter activity (GO:0005313)
